putrescine transport
Canis lupus familiaris, Gene Ontology annotations

The directed movement of putrescine into, out of or within a cell, or between cells, by means of some agent such as a transporter or pore. Putrescine is 1,4-diaminobutane, the polyamine formed by decarboxylation of ornithine and the metabolic precursor of spermidine and spermine.

Identifier: GO:0015847
Parent terms: is a polyamine transport
Aspect: biological process
Evidence codes: IEA electronic annotation

Genes annotated directly: involved in, IEA (4):
- ATP13A3 (ATPase 13A3)
- SLC22A1 (solute carrier family 22 member 1)
- SLC22A2 (solute carrier family 22 member 2)
- SLC47A1 (solute carrier family 47 member 1)
